# Diabetic Neuropathies

Organism: Homo sapiens
Source: Comparative Toxicogenomics Database

Marker or mechanism genes (12):
- CASP3 (caspase 3): PMID 12502508
- CAT (catalase): PMID 10780678
- GRM5 (glutamate metabotropic receptor 5): PMID 19840219
- INSR (insulin receptor): PMID 18331706
- LEPR (leptin receptor): PMID 24263156
- MME (membrane metalloendopeptidase): PMID 20148083
- MMP2 (matrix metallopeptidase 2): PMID 20213226
- MMP9 (matrix metallopeptidase 9): PMID 20213226
- SGK1 (serum/glucocorticoid regulated kinase 1): PMID 16696316
- TGFB1 (transforming growth factor beta 1): PMID 16696316
- TLR4 (toll like receptor 4): PMID 14693986
- USP15 (ubiquitin specific peptidase 15): PMID 35478295

Therapeutic target genes (4):
- CHRM2 (cholinergic receptor muscarinic 2): PMID 20624991
- HGF (hepatocyte growth factor): PMID 26000320
- MIR497 (microRNA 497): PMID 35478295
- NTF3 (neurotrophin 3): PMID 11779407

Identifier: MESH:D003929
